quinapril pharmacokinetics pathway
Rattus norvegicus, Rat Genome Database Pathway Ontology annotations

The pathway of processing - absorption, distribution, metabolism or elimination - of quinapril, an ACE inhibitor. Quinapril is a prodrug that is converted to its active  metabolite, quinaprilat, in the liver. Genetic variations can result in changes in the availability of the drug.

Identifier: PW:0001714
Parent terms: is a ACE inhibitor pharmacokinetics pathway; is a quinapril drug pathway
Evidence codes: ISO sequence orthology

Genes annotated directly (1):
- Ace (angiotensin I converting enzyme): ISO from SMPDB
